Organism: Homo sapiens
Source: Enrichr library Jensen DISEASES
Set type: genes associated with a disease
Resource: http://diseases.jensenlab.org/

Genes (43):
VAX2 CHSY1 RASGRF1 CACNA1D FOXF1 CYP26A1 BMP2 GK2 SHISA6 MAGI1 KCNQ5 USP53 MYO1D TJP2 PDGFRA TIPARP ZMAT4 RESF1 C14orf39 SUCLG2 SATB2 CHRND BMP3 WDR27 SMPDL3B
EYS BNC2 LAMA2 BICC1 PTPRR CNDP2 LMO7 GRIA4 SGCZ MAML2 CHRNG TNR THSD7B RDH5 KCNE3 RORB PCCA DNAH5

Set: Refractive error
